Organism: Canis lupus familiaris
Source: Gene Ontology annotations
Aspect: biological process
Evidence codes: IBA biological aspect of ancestor; IEA electronic annotation

Genes annotated directly (3):
- RBM47 (RNA binding motif protein 47): involved in, IEA
- APOBEC1 (apolipoprotein B mRNA editing enzyme catalytic subunit 1): involved in, IEA
- A1CF (APOBEC1 complementation factor): involved in, IEA

Genes annotated directly: involved in, IBA; IEA (4):
AICDA, APOBEC2, APOBEC3Z1, APOBEC3Z3

GO term: cytidine to uridine editing
The conversion of a cytosine residue to uridine in an RNA molecule by deamination.
Identifier: GO:0016554
Parent terms: is a base conversion or substitution editing
